Relations of Homo sapiens PCF11 in curated interaction databases, through Pathway Commons

PCF11 interacts with AK1 (IntAct/BioGRID) [PMID 26496610]; ALG13 (BioGRID) [PMID 29395067]; ALYREF (BioGRID) [PMID 19110458]; ANAPC15 (BioGRID) [PMID 33961781]; ANKRD50 (BioGRID) [PMID 33961781]; AR (IntAct/BioGRID) [PMID 33640491]; ARF6 (BioGRID) [PMID 35844135]; ATF1 (BioGRID) [PMID 35271311]; ATF7 (BioGRID) [PMID 26344197]; BCAS2 (BioGRID) [PMID 26344197]; BMI1 (IntAct) [PMID 34316702]; BRD4 (BioGRID) [PMID 35987950]; CAPRIN1 (BioGRID) [PMID 35831314]; CDK8 (IntAct/BioGRID) [PMID 26496610]; CDKN2AIP (IntAct/BioGRID) [PMID 26496610, 33961781]; CELF1 (BioGRID) [PMID 29395067]; CEP170P1 (IntAct/BioGRID) [PMID 26496610]; CFTR (IntAct/BioGRID) [PMID 26618866]; CLP1 (IntAct/BioGRID) [PMID 26344197, 33961781, 35177536]; CNOT9 (BioGRID) [PMID 29395067]; CPSF1 (BioGRID) [PMID 29395067]; CPSF2 (BioGRID) [PMID 26344197]; CPSF3 (BioGRID) [PMID 35831314]; CPSF6 (BioGRID) [PMID 26344197, 35831314]; CPSF7 (BioGRID) [PMID 35831314].
PCF11 interacts with CSTF2 (BioGRID) [PMID 26344197]; DHX16 (BioGRID) [PMID 35831314]; DHX40 (BioGRID) [PMID 34079125]; DHX8 (BioGRID) [PMID 34079125]; DNAJC17 (BioGRID) [PMID 33957083]; DOT1L (BioGRID) [PMID 35850772]; DTX2 (BioGRID) [PMID 35198878]; EEFSEC (BioGRID) [PMID 26344197]; EGLN3 (BioGRID) [PMID 26972000]; EIF4A3 (BioGRID) [PMID 29395067]; ELAVL1 (BioGRID) [PMID 29395067]; EMC2 (IntAct/BioGRID) [PMID 26496610]; ERCC3 (BioGRID) [PMID 35831314]; ESR1 (IntAct/BioGRID) [PMID 31527615]; ESR2 (BioGRID) [PMID 29509190]; EWSR1 (BioGRID) [PMID 24999758]; FIP1L1 (BioGRID) [PMID 26344197]; FUS (BioGRID) [PMID 35271311]; GATA1 (IntAct/BioGRID) [PMID 35140242]; GATA3 (IntAct/BioGRID) [PMID 35140242]; HMGN2 (IntAct/BioGRID) [PMID 30021884]; HNRNPA1 (BioGRID) [PMID 34079125]; HNRNPH1 (BioGRID) [PMID 26760575]; HUWE1 (BioGRID) [PMID 31980388]; IFI27L1 (BioGRID) [PMID 33961781].
PCF11 interacts with MAGEA11 (BioGRID) [PMID 31980388, 33004795]; MAPK3 (IntAct/BioGRID) [PMID 26496610]; MAX (BIND) [PMID 12808131]; MEN1 (BioGRID) [PMID 35850772]; MOV10 (BioGRID) [PMID 22658674]; MRE11 (BioGRID) [PMID 35831314]; MRPL50 (IntAct/BioGRID) [PMID 26496610]; MYC (BIND) [PMID 12808131]; NTRK1 (BioGRID) [PMID 25921289]; NUDT21 (BioGRID) [PMID 26344197, 35831314]; NUP35 (BioGRID) [PMID 32344865]; NXF1 (BioGRID) [PMID 22658674, 29395067]; PABPC4 (BioGRID) [PMID 26344197]; PDCD4 (BioGRID) [PMID 26344197]; PEA15 (BioGRID) [PMID 33961781]; PHAX (BioGRID) [PMID 35271311]; PLCB1 (BioGRID) [PMID 22939629]; PLRG1 (BioGRID) [PMID 26344197]; POC5 (IntAct) [PMID 35709258]; POLR2A (BioGRID) [PMID 31980388]; POLR2C (BioGRID) [PMID 34079125]; PSMD9 (BioGRID) [PMID 35271311]; PTBP1 (BioGRID) [PMID 35831314]; RAF1 (BioGRID) [PMID 36244648]; RANGAP1 (BioGRID) [PMID 26344197].
PCF11 interacts with RBM14 (BioGRID) [PMID 35271311]; RBM27 (BioGRID) [PMID 26344197]; RNGTT (BioGRID) [PMID 29395067]; RPA1 (BioGRID) [PMID 24332808]; RPA2 (BioGRID) [PMID 24332808]; RPA3 (BioGRID) [PMID 24332808]; SAMD1 (IntAct/BioGRID) [PMID 26496610]; SCARNA22 (BioGRID) [PMID 22751105]; SFPQ (BioGRID) [PMID 35831314]; SIRT6 (BioGRID) [PMID 34244565]; SMG7 (BioGRID) [PMID 29395067]; SNRPA (BioGRID) [PMID 35271311]; SNW1 (IntAct/BioGRID) [PMID 20467437]; SP7 (IntAct/BioGRID) [PMID 35140242]; SRPK2 (BioGRID) [PMID 26167880]; SRRM1 (BioGRID) [PMID 16159877]; SSRP1 (BioGRID) [PMID 35271311]; SSU72 (IntAct/BioGRID) [PMID 27880917]; SUPT5H (BioGRID) [PMID 29395067]; SYMPK (BioGRID) [PMID 29395067]; TAF1 (BIND) [PMID 12808131]; TERF2IP (BioGRID) [PMID 34079125]; TIPARP (BioGRID) [PMID 35439318]; TJP1 (BioGRID) [PMID 35831314]; TNPO3 (BioGRID) [PMID 35271311].
PCF11 interacts with TNRC6A (BioGRID) [PMID 28813667]; TOP1 (BioGRID) [PMID 35271311]; TXNDC9 (BioGRID) [PMID 22939629, 26344197]; U2AF2 (BioGRID) [PMID 35831314]; UBA2 (BioGRID) [PMID 26344197]; USF1 (IntAct/BioGRID) [PMID 26496610]; VRK1 (BioGRID) [PMID 28927264]; WDR33 (BioGRID) [PMID 26344197]; XRCC6 (BioGRID) [PMID 30585729]; XRN2 (BioGRID) [PMID 29395067]; ZRANB1 (BioGRID) [PMID 35944360].
PCF11 is in a complex with CAPRIN1 (CORUM) [PMID 11060040]; CLP1 (IntAct/CORUM) [PMID 11060040, 14681455, 35177536]; CPSF3 (CORUM) [PMID 11060040]; CPSF6 (CORUM) [PMID 11060040]; CPSF7 (CORUM) [PMID 11060040]; DHX16 (CORUM) [PMID 11060040]; ERCC3 (CORUM) [PMID 11060040]; GTF2H4 (CORUM) [PMID 11060040]; MRE11 (CORUM) [PMID 11060040]; NUDT21 (CORUM) [PMID 11060040]; PTBP1 (CORUM) [PMID 11060040]; SFPQ (CORUM) [PMID 11060040]; TJP1 (CORUM) [PMID 11060040]; U2AF1 (CORUM) [PMID 11060040]; U2AF2 (CORUM) [PMID 11060040].